# clear cell adenocarcinoma

Organism: Homo sapiens
Source: Harmonizome dataset DISEASES Text-mining Gene-Disease Association Evidence Scores
Set type: disease
Association: gene-disease associations from automated text-mining of biomedical literature
Measurement: association by text-mining

An adenocarcinoma that derives_from epithelial cells which have clear cytoplasm. (Human Disease Ontology, DOID_4468)

Genes (84):
POU6F1, KRT7, KRT20, ABCF2, ANKRD28, WT1-AS, UPK3A, SLC22A16, AMACR, CHST4, PAX8, FNDC3B, ARID2, CBX7, HNF1B, PAX2, MUC6, CDX2, ARID1A, HAGH, TP53, ACP3, NEU3, KRT5, KLK3,
KRT14, SPA17, KRT8, DCPS, ANXA3, ESR1, CRABP1, SMAD4, DYNC1I2, WNT11, POLK, ITGA3, MUC5B, TAF8, PDGFA, MET, DHDH, PGR, CA9, POU5F1, MUC1, TFPI2, ERBB2, NOCT, ACTN4,
NKX2-1, WT1, CTTN, KRT10, MUC2, SFN, GLO1, GPX3, PIK3CG, SMUG1, FSCN3, CYLD, PIK3CA, SYP, CD34, FSCN2, SLC2A1, PARK7, MFGE8, ZNF135, AFP, NCAM1, ENO2, VCAN, NEU4,
COL4A5, FSCN1, PTHLH, L1CAM, AKT2, HIF1A, PYY, DNMT3A, CBL
